GMEB2 (glucocorticoid modulatory element binding protein 2) (part 1 of 3)
Homo sapiens, GTRD 20.06

Method: at least one ChIP-seq meta-cluster of the factor in the promoter, -1000 to +100 bp from the transcription start site

Bound genes (8697):
AAAS, AAGAB, AAK1, AAMP, AANAT, AAR2, AARS2, AARSD1, AASDH, AASDHPPT, AATF, ABCA11P, ABCA17P, ABCA3, ABCA5, ABCA7, ABCB10, ABCB6, ABCB8, ABCB9, ABCC10, ABCC3, ABCC4, ABCC5, ABCC5-AS1,
ABCD1, ABCD3, ABCD4, ABCE1, ABCF1, ABCF2, ABCF3, ABHD10, ABHD11, ABHD12, ABHD13, ABHD14A-ACY1, ABHD14B, ABHD16A, ABHD17A, ABHD18, ABHD2, ABHD5, ABHD6, ABI1, ABI2, ABITRAM, ABLIM1, ABLIM2, ABRAXAS2,
ABT1, AC002310.2, AC002310.4, AC002470.1, AC004156.1, AC004771.3, AC004771.4, AC004803.1, AC004839.2, AC004895.1, AC004908.2, AC005229.4, AC005288.1, AC005332.1, AC005342.1, AC005523.1, AC005696.1, AC005759.1, AC005786.2, AC005920.1, AC006116.9, AC006238.1, AC007029.1, AC007250.1, AC007663.3,
AC007834.1, AC007881.3, AC008440.3, AC008572.1, AC008608.2, AC008686.1, AC008735.2, AC008763.1, AC008764.6, AC008897.2, AC009097.4, AC009118.2, AC009126.1, AC009133.4, AC009309.1, AC009812.1, AC009961.1, AC010198.1, AC010271.2, AC010319.3, AC010327.5, AC010336.1, AC010504.1, AC010654.1, AC010735.2,
AC010976.1, AC010997.3, AC010997.5, AC011445.2, AC011466.1, AC011468.5, AC011481.1, AC012150.1, AC012306.2, AC012313.7, AC012313.9, AC012615.1, AC013394.1, AC013565.3, AC015795.1, AC015802.4, AC015849.2, AC016027.1, AC016257.1, AC016405.2, AC016773.1, AC017083.1, AC020656.1, AC020910.5, AC020922.4,
AC020978.4, AC021016.3, AC022007.1, AC022098.4, AC022154.1, AC022364.1, AC022509.3, AC022613.2, AC023509.3, AC024575.1, AC024651.2, AC025262.1, AC025283.2, AC025442.1, AC025766.1, AC026124.2, AC026191.1, AC026202.2, AC026458.2, AC026471.1, AC027031.2, AC027307.1, AC027644.3, AC034102.3, AC044849.1,
AC051619.8, AC067930.1, AC068205.2, AC068473.5, AC068580.1, AC068724.1, AC068831.6, AC069185.1, AC069213.1, AC073263.2, AC073389.1, AC073508.3, AC073842.2, AC073957.1, AC074032.1, AC074044.1, AC078846.1, AC079305.1, AC079305.3, AC079447.1, AC079834.2, AC079949.1, AC079949.2, AC080013.5, AC083843.2,
AC083880.1, AC084082.1, AC087388.1, AC087623.2, AC090360.1, AC090527.3, AC090607.5, AC090844.2, AC091271.1, AC092117.1, AC092143.2, AC092720.1, AC092944.1, AC093152.1, AC093249.2, AC093503.1, AC093512.1, AC093904.1, AC096920.1, AC097532.2, AC098934.4, AC100778.3, AC100835.1, AC103724.3, AC104123.1,
AC104187.1, AC104662.2, AC105020.6, AC105137.2, AC105935.1, AC106028.2, AC108142.1, AC110285.6, AC110769.2, AC114271.1, AC114488.3, AC114956.1, AC114956.3, AC118553.1, AC120024.1, AC125494.1, AC126763.1, AC127002.2, AC128709.1, AC132872.1, AC133550.3, AC133919.2, AC134349.1, AC134682.1, AC134772.1,
AC135048.3, AC135050.5, AC135178.4, AC137630.3, AC138207.4, AC139530.1, AC142472.1, AC145285.3, AC145285.6, AC231533.1, AC233992.3, AC242426.2, AC242426.3, AC243571.2, AC243585.2, AC244250.1, AC245014.3, AC245052.1, AC245140.2, ACAA1, ACACA, ACAD10, ACAD8, ACAD9, ACADM,
ACADSB, ACADVL, ACAT2, ACBD3, ACBD4, ACBD5, ACD, ACIN1, ACKR2, ACLY, ACO1, ACO2, ACOT13, ACOT8, ACOX3, ACOXL, ACP1, ACP2, ACP6, ACSF2, ACSF3, ACSL3, ACSL6, ACSS2, ACSS3,
ACTG1, ACTL6A, ACTMAP, ACTN1, ACTN1-DT, ACTN3, ACTN4, ACTR10, ACTR1A, ACTR3, ACTR3C, ACTR5, ACTR8, ACVR1B, ACY1, ACY3, ACYP1, ACYP2, AD000671.3, ADAM15, ADAM17, ADAM22, ADAMTS7P4, ADAMTSL5, ADAP2,
ADAR, ADARB1, ADAT1, ADAT2, ADAT3, ADCK1, ADCK5, ADCY7, ADGRB3, ADGRE3, ADGRE5, ADGRF3, ADGRG6, ADGRL1, ADGRL1-AS1, ADH4, ADH5, ADIPOR2, ADISSP, ADK, ADNP, ADO, ADPGK, ADPRH, ADPRS,
ADRM1, ADSL, ADSS1, ADSS2, AEBP2, AEN, AF111167.1, AF129075.2, AF129408.1, AFDN, AFF1, AFF4, AFF4-DT, AFG1L, AFG3L1P, AFG3L2, AFMID, AFTPH, AGA, AGAP1, AGAP3, AGFG1, AGFG2, AGGF1, AGK,
AGK-DT, AGL, AGO3, AGPAT1, AGPAT5, AGPS, AGPS-DT, AGT, AGTPBP1, AHCTF1, AHCY, AHCYL1, AHCYL2, AHI1, AHI1-DT, AHR, AHSA1, AHSA2P, AIDA, AIFM1, AIMP1, AIMP2, AIP, AIRIM, AJUBA,
AK2, AK3, AK4, AK6, AK9, AKAP1, AKAP1-DT, AKAP10, AKAP11, AKAP17A, AKAP2, AKAP8L, AKAP9, AKIRIN1, AKIRIN2, AKR1A1, AKT1S1, AKT2, AKTIP, AL008635.1, AL009181.1, AL020996.1, AL020997.2, AL022313.2, AL023803.3,
AL023881.1, AL031665.2, AL031848.1, AL033528.2, AL034428.1, AL034548.1, AL080276.2, AL109614.1, AL109811.4, AL109945.1, AL117332.1, AL118558.3, AL121906.1, AL132857.1, AL133551.1, AL135905.1, AL136301.1, AL137802.2, AL137856.1, AL138831.1, AL138831.2, AL138966.2, AL139099.4, AL139288.1, AL157904.1,
AL158152.2, AL158835.2, AL160291.1, AL161756.1, AL161937.1, AL162171.1, AL353708.1, AL353708.3, AL353747.2, AL353771.1, AL353801.3, AL354707.1, AL354892.1, AL354892.2, AL355490.2, AL356488.2, AL357033.3, AL357314.1, AL358472.4, AL358790.1, AL359710.1, AL359711.2, AL359878.1, AL360012.1, AL360270.3,
AL392046.1, AL392172.1, AL449266.1, AL449423.1, AL512604.3, AL513211.1, AL513320.1, AL590714.1, AL590787.1, AL592494.2, AL596094.1, AL627171.1, AL662844.4, AL691403.2, AL691482.3, AL731577.2, AL732314.6, ALAD, ALAS1, ALB, ALDH18A1, ALDH3A2, ALDH4A1, ALDH7A1, ALDOA,
ALDOC, ALG1, ALG10, ALG10B, ALG12, ALG13, ALG14, ALG2, ALG3, ALG5, ALG6, ALG8, ALG9, ALKBH1, ALKBH2, ALKBH3, ALKBH4, ALKBH5, ALKBH6, ALKBH7, ALYREF, AMACR, AMBRA1, AMD1, AMDHD1,
AMER1, AMMECR1, AMMECR1L, AMN1, AMN1-AS1, AMOTL2, AMZ2, AMZ2P1, ANAPC1, ANAPC10, ANAPC11, ANAPC13, ANAPC16, ANAPC2, ANAPC4, ANAPC5, ANG, ANGEL1, ANGEL2, ANKAR, ANKEF1, ANKFY1, ANKHD1, ANKHD1-DT, ANKHD1-EIF4EBP3,
ANKIB1, ANKLE2, ANKMY1, ANKMY2, ANKRA2, ANKRD11, ANKRD12, ANKRD16, ANKRD17, ANKRD17-DT, ANKRD19P, ANKRD20A5P, ANKRD23, ANKRD24, ANKRD26, ANKRD27, ANKRD28, ANKRD31, ANKRD36, ANKRD37, ANKRD39, ANKRD40, ANKRD42, ANKRD42-DT, ANKRD46,
ANKRD49, ANKRD50, ANKRD54, ANKS1A, ANKS3, ANKZF1, ANO10, ANO7, ANO8, ANP32A, ANP32E, ANTKMT, ANXA4, AOAH, AOC4P, AOPEP, AP000347.2, AP000769.2, AP000892.1, AP000894.4, AP001107.3, AP001160.3, AP001178.1, AP001267.2, AP001269.4,
AP001412.1, AP001432.1, AP001437.1, AP003119.3, AP003419.2, AP005329.3, AP1AR, AP1B1, AP1G1, AP1M2, AP1S1, AP2A2, AP2B1, AP2M1, AP2S1, AP3B1, AP3D1, AP3M2, AP3S1, AP3S2, AP4B1, AP4M1, AP4S1, AP5M1, AP5S1,
AP5Z1, APAF1, APBA3, APBB2, APBB3, APC, APC2, APEH, APEX1, APEX2, APH1A, APH1B, API5, APIP, APLF, APMAP, APOA2, APOB, APOL2, APOLD1, APOO, APPBP2, APPL1, APPL2, APRT,
APTR, APTX, AQP11, AQR, ARAF, ARB2A, ARCN1, ARF1, ARF3, ARF4, ARF6, ARFGAP1, ARFGAP2, ARFGAP3, ARFGEF2, ARFIP1, ARFIP2, ARFRP1, ARG2, ARGLU1, ARHGAP1, ARHGAP11B-DT, ARHGAP12, ARHGAP19, ARHGAP19-SLIT1,
ARHGAP26, ARHGAP31-AS1, ARHGAP32, ARHGAP4, ARHGAP44, ARHGAP5, ARHGDIA, ARHGEF1, ARHGEF10, ARHGEF11, ARHGEF12, ARHGEF18, ARHGEF19, ARHGEF37, ARHGEF39, ARHGEF7, ARHGEF9, ARID1A, ARID1B, ARID4A, ARID4B, ARID5A, ARIH1, ARIH2, ARK2N,
ARL1, ARL13B, ARL14EP, ARL16, ARL2, ARL2-SNX15, ARL2BP, ARL3, ARL5B, ARL6, ARL6IP1, ARL6IP6, ARL8B, ARMC10, ARMC5, ARMC9, ARMCX5, ARMCX5-GPRASP2, ARMH1, ARMH3, ARNT, ARPC1A, ARPC2, ARPC4, ARPC4-TTLL3,
ARPC5L, ARPP19, ARRB1, ARRB2, ARRDC1, ARRDC3, ARRDC4, ARSB, ARSK, ARV1, ARVCF, ASAH1, ASB1, ASB13, ASB16-AS1, ASB6, ASCC1, ASCC2, ASCC3, ASF1A, ASF1B, ASH1L, ASH2L, ASL, ASNS,
ASNSD1, ASPH, ASPHD1, ASPSCR1, ASXL1, ASXL2, ATAD1, ATAD2, ATAD2B, ATAD3A, ATAD3B, ATAD5, ATF1, ATF2, ATF3, ATF5, ATF6, ATF6-DT, ATF6B, ATF7IP, ATF7IP2, ATG10, ATG101, ATG12, ATG13,
ATG16L1, ATG2A, ATG3, ATG4A, ATG4B, ATG4C, ATG5, ATG7, ATG9A, ATIC, ATL1, ATL2, ATM, ATN1, ATP10D, ATP11A, ATP13A1, ATP13A2, ATP13A3, ATP13A4, ATP1A1-AS1, ATP2A2, ATP2B1, ATP2B4, ATP5F1A,
ATP5F1B, ATP5F1D, ATP5IF1, ATP5MC1, ATP5MC2, ATP5MC3, ATP5ME, ATP5MF, ATP5MF-PTCD1, ATP5MJ, ATP5MK, ATP5PB, ATP5PD, ATP5PF, ATP5PO, ATP6AP1, ATP6AP1-DT, ATP6AP2, ATP6V0A1, ATP6V0A2, ATP6V0B, ATP6V0C, ATP6V0D1, ATP6V0D1-DT, ATP6V0E1,
ATP6V1A, ATP6V1B2, ATP6V1C1, ATP6V1D, ATP6V1E1, ATP6V1F, ATP6V1G1, ATP6V1G2, ATP6V1G2-DDX39B, ATP6V1H, ATP8B1, ATP8B1-AS1, ATP8B3, ATP9B, ATPAF2, ATR, ATRAID, ATRN, ATXN1L, ATXN2L, ATXN3, ATXN7L2, ATXN7L3, AUNIP, AUP1,
AURKA, AURKAIP1, AVL9, AXDND1, AZI2, AZIN2, B3GALNT2, B3GALT4, B3GALT6, B3GALT9, B3GAT3, B9D1, B9D2, BABAM1, BABAM2, BACC1, BACE1, BAG3, BAG5, BAG6, BAK1, BANF1, BANP, BAP1, BARD1,
BARHL1, BATF2, BAX, BAZ1B, BAZ2A, BBC3, BBIP1, BBOF1, BBS1, BBS12, BBS4, BBS7, BBS7-DT, BBS9, BCAP29, BCAP31, BCAS2, BCAS3, BCAT2, BCDIN3D, BCDIN3D-AS1, BCKDHA, BCKDK, BCL10, BCL2L1,
BCL2L11, BCL2L12, BCL2L13, BCL2L14, BCL2L2, BCL2L2-PABPN1, BCL7B, BCL7C, BCLAF1, BCORL1, BCS1L, BDP1, BECN1, BET1, BET1L, BFAR, BFSP1, BHLHE40, BICD2, BICDL1, BICRA, BICRA-AS2, BICRAL, BIRC2, BIRC3,
BIRC5, BIRC6, BIVM, BKGD, BLCAP, BLM, BLOC1S1, BLOC1S3, BLOC1S4, BLOC1S6, BLTP1, BLTP2, BLVRB, BLZF1, BMP1, BMP4, BMS1, BMS1P4, BMS1P4-AGAP5, BNIP1, BNIP2, BNIP3, BNIP3L, BOD1, BOD1L1,
BOLA1, BOLA3, BOLA3-DT, BOP1, BORA, BORCS5, BORCS7, BORCS8, BPHL, BPNT1, BPNT2, BPTF, BRAF, BRAP, BRCA1, BRCA2, BRCC3, BRD1, BRD2, BRD3OS, BRD4, BRD9, BRF1, BRF2, BRI3,
BRI3BP, BRIX1, BRK1, BRME1, BRMS1, BROX, BRPF1, BRPF3, BRWD1, BSCL2, BSDC1, BSG, BTAF1, BTBD1, BTBD10, BTBD3, BTBD6, BTBD7, BTBD8, BTBD9, BTD, BTF3, BTF3L4, BTG1, BTNL9,
BTRC, BUB1B, BUB3, BUD13, BUD13-DT, BUD23, BX284668.6, BX323046.1, BYSL, BZW1, BZW2, C10orf143, C10orf88, C10orf95-AS1, C11orf24, C11orf58, C11orf68, C11orf71, C12orf57, C12orf60, C12orf76, C14orf119, C14orf93, C15orf40, C15orf61,
C16orf46, C16orf95, C16orf95-DT, C17orf58, C17orf75, C18orf32, C18orf54, C19orf25, C19orf38, C19orf44, C19orf47, C19orf48P, C19orf53, C19orf73, C1D, C1GALT1, C1GALT1C1, C1orf159, C1orf174, C1orf198, C1orf35, C1orf52, C1orf53, C1orf74, C1QBP,
C1QTNF6, C2, C21orf58, C21orf91, C22orf39, C22orf46P, C2CD2, C2CD2L, C2CD3, C2CD5, C2orf15, C2orf42, C2orf69, C2orf76, C3, C3orf38, C3orf52, C3orf80, C4orf33, C4orf36, C4orf46, C5orf15, C5orf22, C5orf24, C5orf34,
C5orf52, C5orf63, C6orf120, C6orf136, C6orf47, C6orf62, C6orf89, C7orf25, C8G, C8orf33, C8orf44, C8orf58, C8orf76, C8orf82, C9orf163, C9orf40, C9orf43, C9orf72, C9orf78, CA13, CA5A, CA5B, CA5BP1, CAAP1, CAB39,
CAB39L, CABIN1, CABLES2, CABP1-DT, CABYR, CACFD1, CACNA1D, CACNB4, CACTIN, CACYBP, CAD, CADM1, CADM4, CADPS2, CAGE1, CALCOCO1, CALCOCO2, CALM1, CALM2, CALM3, CALR, CALR3, CALU, CAMKK1, CAMKK2,
CAMKMT, CAMLG, CAMSAP1, CAMSAP2, CAMTA1, CAMTA2, CAND1, CANT1, CANX, CAP1, CAPG, CAPN10, CAPN10-DT, CAPN15, CAPN7, CAPNS1, CAPRIN1, CAPRIN2, CAPS2, CAPZA1, CAPZA2, CARD19, CARD8, CARF, CARHSP1,
CARHSP1-DT, CARM1, CARMIL1, CARNMT1, CARS1, CARS2, CASC2, CASC3, CASKIN2, CASP2, CASP3, CASP8AP2, CASP9, CATSPER2P1, CATSPERD, CATSPERG, CAV1, CBFA2T2, CBFB, CBLB, CBLL1, CBR4, CBX1, CBX3, CBX5,
CBX7, CBX8, CC2D1A, CCAR1, CCAR2, CCDC102B, CCDC107, CCDC112, CCDC117, CCDC12, CCDC121, CCDC122, CCDC124, CCDC125, CCDC126, CCDC134, CCDC137, CCDC138, CCDC142, CCDC146, CCDC148, CCDC15, CCDC150, CCDC157, CCDC163,
CCDC171, CCDC174, CCDC18, CCDC183, CCDC191, CCDC22, CCDC24, CCDC25, CCDC28A, CCDC28A-AS1, CCDC30, CCDC34, CCDC38, CCDC47, CCDC51, CCDC57, CCDC59, CCDC6, CCDC61, CCDC66, CCDC7, CCDC71, CCDC77, CCDC83, CCDC86,
CCDC87, CCDC88A, CCDC9, CCDC90B, CCDC91, CCDC92, CCDC97, CCDC9B, CCHCR1, CCL20, CCM2, CCNA2, CCNC, CCND3, CCNDBP1, CCNH, CCNI, CCNJL, CCNK, CCNL1, CCNL2, CCNT1, CCNT2, CCNYL1, CCP110,
CCPG1, CCS, CCT2, CCT3, CCT4, CCT6A, CCT6B, CCT6P1, CCT7, CCT8, CCZ1B, CCZ1P1, CD164, CD274, CD2BP2, CD320, CD72, CD99P1, CDC123, CDC16, CDC20, CDC20-DT, CDC25A, CDC25B, CDC25C,
CDC26, CDC27, CDC37L1, CDC37L1-DT, CDC42, CDC42EP4, CDC42SE1, CDC45, CDC50A, CDC5L, CDC6, CDC73, CDCA2, CDCA3, CDCA4, CDCA5, CDCA7, CDCA7L, CDCA8, CDH13-AS2, CDH24, CDIP1, CDIPT, CDIPTOSP, CDK11A,
CDK11B, CDK12, CDK13, CDK18, CDK19, CDK20, CDK2AP2, CDK4, CDK5, CDK5R2, CDK5RAP1, CDK5RAP2, CDK5RAP3, CDK8, CDK9, CDKAL1, CDKL3, CDKL4, CDKL5, CDKN1B, CDKN1C, CDKN2A, CDKN2AIP, CDKN2C, CDKN2D,
CDKN3, CDNF, CDON, CDPF1, CDR2, CDR2-DT, CDS2, CDT1, CEACAM16-AS1, CEBPB, CEBPB-AS1, CEBPG, CEBPZOS, CELF1, CELSR3, CEMP1, CENATAC, CENPA, CENPB, CENPBD1P, CENPE, CENPH, CENPI, CENPK, CENPL,
CENPO, CENPP, CENPQ, CENPS, CENPS-CORT, CENPT, CENPU, CENPW, CENPX, CEP104, CEP120, CEP128, CEP131, CEP162, CEP164, CEP170, CEP192, CEP290, CEP350, CEP43, CEP44, CEP55, CEP57, CEP57L1, CEP63,
CEP70, CEP72, CEP76, CEP78, CEP83, CEP83-DT, CEP85, CEP89, CEP95, CEP97, CERS5, CERS6, CERT1, CETN2, CETN3, CETN3-AS1, CFAP119, CFAP20, CFAP210, CFAP263, CFAP298, CFAP298-TCP10L, CFAP36, CFAP418, CFAP43,
CFAP57, CFAP61, CFAP65-AS1, CFAP68, CFAP69, CFAP96, CFAP99, CFL1, CFL1P1, CFL2, CGGBP1, CGN, CGRRF1, CHAC1, CHAF1A, CHAMP1, CHCHD1, CHCHD2, CHCHD3, CHCHD4, CHCHD5, CHCHD6, CHCHD7, CHCT1, CHD1,
CHD1L, CHD2, CHD6, CHD8, CHD9, CHDH, CHEK1, CHEK2, CHERP, CHFR, CHID1, CHKA, CHKB, CHKB-CPT1B, CHKB-DT, CHLSN, CHML, CHMP1A, CHMP1B, CHMP2A, CHMP2B, CHMP3, CHMP4A, CHMP4B, CHMP7,
CHN2, CHORDC1, CHP1, CHPF, CHRAC1, CHRNB1, CHST10, CHST12, CHSY1, CHTF18, CHTF8, CHTOP, CHUK, CIAO1, CIAO2A, CIAO3, CIAPIN1, CIB1, CIC, CIDECP1, CIMIP6, CIPC, CIRBP, CISD1, CISD2,
CIT, CITED2, CKAP2, CKAP2-DT, CKAP2L, CKAP5, CKLF, CKLF-CMTM1, CKMT2-AS1, CKS1B, CKS2, CLASP1, CLASP2, CLASRP, CLBA1, CLCC1, CLCN3, CLCN6, CLCN7, CLDN12, CLDND1, CLEC16A, CLHC1, CLIC1, CLIC4,
CLINT1, CLK1, CLK2, CLK3, CLK4, CLN3, CLN5, CLN6, CLNS1A, CLP1, CLPB, CLPP, CLPTM1, CLPTM1L, CLPX, CLTC, CLUH, CLUL1, CLYBL, CMBL, CMC1, CMC2, CMC4, CMPK1, CMTM3,
CMTR1, CMTR2, CNBD2, CNEP1R1, CNGA4, CNIH1, CNIH2, CNIH3, CNIH4, CNNM2, CNNM3, CNNM4, CNOT1, CNOT10, CNOT11, CNOT2, CNOT3, CNOT4, CNOT6, CNOT6L, CNOT7, CNOT8, CNOT9, CNP, CNPPD1,
CNPY2, CNPY4, CNST, CNTD1, CNTNAP2, CNTRL, COA1, COA3, COA4, COA5, COA6, COA6-AS1, COA7, COA8, COASY, COG2, COG3, COG8, COIL, COL6A4P1, COLGALT1, COMMD1, COMMD10, COMMD2, COMMD3,
COMMD3-BMI1, COMMD6, COMMD8, COMMD9, COMT, COP1, COPA, COPB1, COPE, COPG1, COPG2, COPS2, COPS3, COPS4, COPS5, COPS6, COPS7A, COPS7B, COPS8, COPS8-DT, COPS9, COPZ1, COQ10A, COQ10B, COQ3,
COQ4, COQ5, COQ6, COQ7, COQ7-DT, COQ8A, COQ9, CORO1C, CORO2A, CORO7, COX11, COX14, COX15, COX16, COX18, COX19, COX20, COX4I1, COX5A, COX5B, COX6A1, COX6C, COX7A2, COX7A2L, COX7C,
COX8A, COXFA4, CPAP, CPB2-AS1, CPE, CPEB2, CPEB2-DT, CPEB3, CPEB4, CPLANE2, CPLX2, CPNE1, CPOX, CPSF1, CPSF2, CPSF3, CPSF4, CPSF7, CPTP, CRADD, CRAMP1, CRBN, CREB3, CREB3L4, CREBBP,
CREBL2, CREBRF, CREBZF, CRELD1, CRELD2, CREM, CRK, CRKL, CRLF3, CRLS1, CRNKL1, CROCCP2, CRTAP, CRTC2, CRTC3-AS1, CRY1, CRY2, CRYBB2P1, CRYZ, CS, CSAD, CSDE1, CSE1L-DT, CSF2, CSNK1A1,
CSNK1D, CSNK1G2, CSNK1G3, CSNK2A1, CSNK2B, CSPP1, CSRNP2, CST3, CSTF1, CSTF2, CSTF2T, CSTPP1, CT75, CTCF, CTDP1, CTDP1-DT, CTDSP1, CTIF, CTNNA1, CTNNB1, CTNNBIP1, CTNNBL1, CTNS, CTR9, CTSA,
CTSD, CTSH, CTSO, CTTNBP2NL, CTU1, CTU2, CTXN2, CUEDC2, CUL1, CUL2, CUL3, CUL4A, CUL5, CUL7, CUL9, CUTA, CUTC, CWC15, CWC22, CWC25, CWF19L1, CXADR, CXorf38, CXorf58, CXXC1,
CYB561A3, CYB561D1, CYB561D2, CYB5A, CYB5D2, CYB5R4, CYB5R5, CYBC1, CYCS, CYLD, CYP20A1, CYP39A1, CYP4V2, CYP51A1, CYP51A1-AS1, CYREN, CYSRT1, CYSTM1, CYTH2, CYTH3, CZIB, CZIB-DT, D2HGDH, DAG1, DAGLA,
DAGLB, DALRD3, DANCR, DAP, DAP-DT, DAP3, DAPK3, DARS1, DARS1-AS1, DARS2, DAXX, DAZAP1, DAZAP2, DBF4, DBF4B, DBI, DBIL5P, DBP, DCAF1, DCAF11, DCAF12, DCAF13, DCAF15, DCAF16, DCAF17,
DCAF5, DCAF6, DCAF7, DCAF8, DCAKD, DCDC1, DCDC2, DCK, DCLRE1A, DCLRE1B, DCLRE1C, DCP1A, DCP1B, DCPH1, DCTD, DCTN1, DCTN4, DCTN5, DCTPP1, DCUN1D2, DCUN1D3, DCUN1D4, DCUN1D5, DCXR, DCXR-DT,
DDB1, DDI2, DDIAS, DDOST, DDX1, DDX11L10, DDX17, DDX18, DDX19A, DDX19A-DT, DDX21, DDX23, DDX24, DDX25, DDX27, DDX39A, DDX39B, DDX39B-AS1, DDX3X, DDX3Y, DDX41, DDX42, DDX46, DDX47, DDX49,
DDX5, DDX50, DDX51, DDX52, DDX54, DDX55, DDX56, DDX59, DDX59-AS1, DEAF1, DECR1, DEDD, DEDD2, DENND1A, DENND4A, DENND4B, DENND6A, DENND6A-DT, DENND6B, DENR, DEPDC1, DEPDC5, DEPP1, DERL1, DERL2,
DERL3, DESI1, DESI2, DET1, DEXI, DFFA, DFFB, DGAT1, DGAT2, DGCR2, DGCR6L, DGCR8, DGKA, DGKH, DGUOK, DHCR7, DHCR7-DT, DHDDS, DHFR, DHODH, DHPS, DHRS1, DHRS11, DHRS13, DHRS4,
DHRS4-AS1, DHRS4L2, DHRS7, DHX15, DHX16, DHX30, DHX33, DHX34, DHX35, DHX38, DHX40, DHX57, DHX8, DHX9, DIABLO, DIAPH1, DIAPH1-AS1, DIAPH3, DICER1, DICER1-AS1, DIDO1, DIMT1, DIP2A, DIP2B, DIP2C-AS1,
DIS3, DIS3L2, DISC1, DISP3, DKC1, DLAT, DLC1, DLD, DLG4, DLGAP4, DLGAP4-AS1, DLL1, DLST, DLX2, DLX6, DMAC2, DMAC2L, DMAP1, DMGDH, DMRTA2, DMTF1, DMTF1-AS1, DMXL1, DMXL2, DNA2,
DNAAF1, DNAAF10, DNAAF19, DNAAF4, DNAAF4-CCPG1, DNAAF5, DNAAF8, DNAAF9, DNAH14, DNAH6, DNAI4, DNAI7, DNAJA1, DNAJA2, DNAJA2-DT, DNAJA3, DNAJA4-DT, DNAJB1, DNAJB11, DNAJB12, DNAJB2, DNAJB4, DNAJB5, DNAJB5-DT, DNAJB6,
DNAJB9, DNAJC10, DNAJC11, DNAJC13, DNAJC14, DNAJC16, DNAJC17, DNAJC18, DNAJC19, DNAJC2, DNAJC24, DNAJC25, DNAJC25-GNG10, DNAJC27, DNAJC27-AS1, DNAJC28, DNAJC3, DNAJC3-DT, DNAJC30, DNAJC5, DNAJC7, DNAJC8, DNAJC9-AS1, DNLZ, DNM1,
DNM1L, DNM2, DNMT1, DNPEP, DNPEP-AS1, DNPH1, DNTTIP1, DNTTIP2, DOCK4, DOHH, DOLK, DOLPP1, DONSON, DOP1A, DOT1L, DPAGT1, DPF1, DPF2, DPH1, DPH3, DPH5, DPH5-DT, DPH6, DPH6-DT, DPH7,
DPM2, DPM3, DPP3, DPP7, DPP8, DPP9, DPY19L3, DPY19L3-DT, DPY19L4, DR1, DRAM1, DRAP1, DRC3, DRC7, DRC9, DRG1, DRG2, DROSHA, DSE, DSN1, DSP, DSP-AS1, DST, DSTN, DSTYK,
DTD1, DTD2, DTL, DTNA, DTWD1, DTWD2, DTYMK, DUS1L, DUS2, DUSP11, DUSP12, DUSP28, DUSP3, DUSP5, DUSP6, DUSP7, DUT, DVL2, DXO, DYM, DYNC1H1, DYNC1I1, DYNC1I2, DYNC1LI1, DYNC2H1,
DYNC2I1, DYNC2I2, DYNC2LI1, DYNLL1, DYNLL2, DYNLL2-DT, DYNLRB2, DYNLT1, DYNLT2, DYNLT2B, DYNLT3, DYRK1A, DYRK3, DZANK1, E2F1, E2F2, E2F3, E2F4, E2F6, E2F7, E4F1, EAF1, EAF2, EAPP, EARS2,
EBAG9, EBF1, EBF2, EBLN3P, EBNA1BP2, ECE2, ECH1, ECI1, ECSIT, ECT2, EDC3, EDC4, EDEM1, EDEM2, EDEM3, EDF1, EDRF1, EDRF1-DT, EEA1, EED, EEF1A1, EEF1A1P23, EEF1B2, EEF1D, EEF1E1,
EEF1G, EEF2, EEF2K, EEF2KMT, EEFSEC, EEIG1, EEPD1, EFCAB11, EFCAB13, EFCAB14, EFCAB7, EFHB, EFHC1, EFHD1, EFL1, EFNA1, EFNA3, EFNA4, EFNA4-EFNA3, EFR3A, EFTUD2, EGLN2, EGOT, EGR1, EGR3,
EGR4, EHBP1, EHD4, EHF, EHHADH, EHMT1, EHMT2, EI24, EID1, EID2, EID2B, EIF1, EIF1AD, EIF1AX, EIF1B, EIF2A, EIF2AK1, EIF2AK3, EIF2AK3-DT, EIF2B1, EIF2B3, EIF2B4, EIF2B5, EIF2D, EIF2S1,
EIF2S2, EIF2S3, EIF3A, EIF3B, EIF3D, EIF3E, EIF3F, EIF3G, EIF3H, EIF3J, EIF3J-DT, EIF3M, EIF4A1, EIF4A2, EIF4A3, EIF4B, EIF4E2, EIF4ENIF1, EIF4G1, EIF4G2, EIF4H, EIF5, EIF5A, EIF5B, EIF6,
EIPR1, ELAVL1, ELF1, ELF2, ELF3, ELK1, ELL, ELL2, ELMO2, ELMOD2, ELMOD3, ELOA, ELOB, ELOC, ELOF1, ELOVL5, ELP1, ELP2, ELP3, ELP4, ELP6, EMC1, EMC1-AS1, EMC10, EMC2,
EMC3, EMC6, EMC7, EMC8, EMC9, EMD, EME1, EMG1, EMG1-1, EML2, EML4, EML6, EMP2, EMSY, EMSY-DT, ENC1, ENDOG, ENDOV, ENGASE, ENKD1, ENKUR, ENO1, ENO1-AS1, ENO2, ENOSF1,
ENOX2, ENPP3, ENSA, ENSG00000064489, ENSG00000100101, ENSG00000105793, ENSG00000111671, ENSG00000111780, ENSG00000111850, ENSG00000115239, ENSG00000119812, ENSG00000120709, ENSG00000124593, ENSG00000130703, ENSG00000133961, ENSG00000140650, ENSG00000141979, ENSG00000144455, ENSG00000144785, ENSG00000145979, ENSG00000151327, ENSG00000158169, ENSG00000159239, ENSG00000163156, ENSG00000164053,
ENSG00000166272, ENSG00000167774, ENSG00000167807, ENSG00000168852, ENSG00000169093, ENSG00000170919, ENSG00000171570, ENSG00000174840, ENSG00000177822, ENSG00000178882, ENSG00000180385, ENSG00000181222, ENSG00000184220, ENSG00000186184, ENSG00000186301, ENSG00000188002, ENSG00000188223, ENSG00000196096, ENSG00000196295, ENSG00000196605, ENSG00000196741, ENSG00000197182, ENSG00000197912, ENSG00000200084, ENSG00000203321,
ENSG00000203546, ENSG00000203761, ENSG00000204060, ENSG00000205534, ENSG00000206828, ENSG00000212127, ENSG00000213160, ENSG00000213888, ENSG00000214347, ENSG00000214439, ENSG00000214826, ENSG00000215067, ENSG00000215154, ENSG00000215878, ENSG00000216331, ENSG00000220804, ENSG00000223398, ENSG00000223473, ENSG00000223478, ENSG00000223508, ENSG00000223635, ENSG00000223653, ENSG00000223734, ENSG00000223745, ENSG00000223797,
ENSG00000224032, ENSG00000224043, ENSG00000224157, ENSG00000224311, ENSG00000224467, ENSG00000224505, ENSG00000224579, ENSG00000224647, ENSG00000224786, ENSG00000224897, ENSG00000225138, ENSG00000225173, ENSG00000225407, ENSG00000225521, ENSG00000225650, ENSG00000225880, ENSG00000225975, ENSG00000226419, ENSG00000226472, ENSG00000226803, ENSG00000227036, ENSG00000227110, ENSG00000227492, ENSG00000227540, ENSG00000227543,
ENSG00000227702, ENSG00000227775, ENSG00000228015, ENSG00000228144, ENSG00000228201, ENSG00000228265, ENSG00000228274, ENSG00000228288, ENSG00000228293, ENSG00000228323, ENSG00000228327, ENSG00000228350, ENSG00000228393, ENSG00000228532, ENSG00000228616, ENSG00000228624, ENSG00000228782, ENSG00000228791, ENSG00000229167, ENSG00000229388, ENSG00000229539, ENSG00000229582, ENSG00000229666, ENSG00000229715, ENSG00000229862,
ENSG00000229947, ENSG00000229970, ENSG00000230021, ENSG00000230124, ENSG00000230185, ENSG00000230216, ENSG00000230438, ENSG00000230530, ENSG00000230641, ENSG00000230658, ENSG00000230695, ENSG00000231770, ENSG00000231840, ENSG00000232098, ENSG00000232104, ENSG00000232504, ENSG00000233058, ENSG00000233396, ENSG00000233483, ENSG00000233797, ENSG00000233825, ENSG00000234062, ENSG00000234494, ENSG00000234509, ENSG00000234678,
ENSG00000235010, ENSG00000235084, ENSG00000235214, ENSG00000235790, ENSG00000235910, ENSG00000235944, ENSG00000236021, ENSG00000236200, ENSG00000236269, ENSG00000236514, ENSG00000236519, ENSG00000236617, ENSG00000236643, ENSG00000237054, ENSG00000237276, ENSG00000237301, ENSG00000237436, ENSG00000237753, ENSG00000237854, ENSG00000237945, ENSG00000238058, ENSG00000238290, ENSG00000239523, ENSG00000239969, ENSG00000240050,
ENSG00000240790, ENSG00000240875, ENSG00000241990, ENSG00000242073, ENSG00000242242, ENSG00000243024, ENSG00000243766, ENSG00000244036, ENSG00000244167, ENSG00000244239, ENSG00000244255, ENSG00000244560, ENSG00000244879, ENSG00000245059, ENSG00000245281, ENSG00000245322, ENSG00000245552, ENSG00000245750, ENSG00000245904, ENSG00000245910, ENSG00000245958, ENSG00000246250, ENSG00000246560, ENSG00000246982, ENSG00000247199,
ENSG00000247324, ENSG00000247735, ENSG00000247844, ENSG00000248092, ENSG00000248101, ENSG00000248275, ENSG00000248925, ENSG00000249085, ENSG00000249141, ENSG00000249240, ENSG00000249345, ENSG00000249494, ENSG00000249572, ENSG00000249650, ENSG00000249673, ENSG00000249898, ENSG00000250222, ENSG00000250299, ENSG00000250644, ENSG00000250770, ENSG00000250938, ENSG00000251131, ENSG00000251209, ENSG00000251396, ENSG00000251445,
ENSG00000251450, ENSG00000251535, ENSG00000253390, ENSG00000253603, ENSG00000253695, ENSG00000254027, ENSG00000254483, ENSG00000254635, ENSG00000254678, ENSG00000254692, ENSG00000254732, ENSG00000254762, ENSG00000254791, ENSG00000254854, ENSG00000254860, ENSG00000254929, ENSG00000255073, ENSG00000255104, ENSG00000255121, ENSG00000255139, ENSG00000255145, ENSG00000255198, ENSG00000255234, ENSG00000255236, ENSG00000255254,
ENSG00000255292, ENSG00000255339, ENSG00000255439, ENSG00000255507, ENSG00000255508, ENSG00000255513, ENSG00000255517, ENSG00000255568, ENSG00000255585, ENSG00000255663, ENSG00000255823, ENSG00000255835, ENSG00000255966, ENSG00000256028, ENSG00000256030, ENSG00000256100, ENSG00000256206, ENSG00000256377, ENSG00000256407, ENSG00000256500, ENSG00000256591, ENSG00000256594, ENSG00000256632, ENSG00000256825, ENSG00000256861,
ENSG00000256950, ENSG00000256966, ENSG00000257155, ENSG00000257303, ENSG00000257327, ENSG00000257433, ENSG00000257800, ENSG00000257839, ENSG00000258017, ENSG00000258101, ENSG00000258186, ENSG00000258256, ENSG00000258311, ENSG00000258325, ENSG00000258384, ENSG00000258457, ENSG00000258465, ENSG00000258633, ENSG00000258653, ENSG00000258655, ENSG00000258674, ENSG00000258677, ENSG00000258704, ENSG00000258790, ENSG00000258881,
ENSG00000258924, ENSG00000258957, ENSG00000258982, ENSG00000259053, ENSG00000259066, ENSG00000259132, ENSG00000259164, ENSG00000259171, ENSG00000259235, ENSG00000259242, ENSG00000259251, ENSG00000259349, ENSG00000259424, ENSG00000259467, ENSG00000259522, ENSG00000259687, ENSG00000259738, ENSG00000259784, ENSG00000259788, ENSG00000259826, ENSG00000259867, ENSG00000259943, ENSG00000260000, ENSG00000260018, ENSG00000260031,
ENSG00000260101, ENSG00000260170, ENSG00000260219, ENSG00000260233, ENSG00000260274, ENSG00000260342, ENSG00000260352, ENSG00000260404, ENSG00000260475, ENSG00000260526, ENSG00000260565, ENSG00000260572, ENSG00000260608, ENSG00000260641, ENSG00000260669, ENSG00000260729, ENSG00000260735, ENSG00000260778, ENSG00000260806, ENSG00000260899, ENSG00000260927, ENSG00000261002, ENSG00000261029, ENSG00000261071, ENSG00000261242,
ENSG00000261420, ENSG00000261423, ENSG00000261431, ENSG00000261459, ENSG00000261485, ENSG00000261553, ENSG00000261575, ENSG00000261717, ENSG00000261832, ENSG00000262099, ENSG00000262304, ENSG00000262583, ENSG00000262660, ENSG00000262879, ENSG00000263020, ENSG00000263212, ENSG00000263293, ENSG00000263307, ENSG00000263809, ENSG00000263884, ENSG00000263934, ENSG00000264070, ENSG00000264187, ENSG00000264538, ENSG00000264772,
ENSG00000264920, ENSG00000265257, ENSG00000265342, ENSG00000265818, ENSG00000266904, ENSG00000266933, ENSG00000266969, ENSG00000267001, ENSG00000267002, ENSG00000267120, ENSG00000267140, ENSG00000267228, ENSG00000267261, ENSG00000267278, ENSG00000267321, ENSG00000267334, ENSG00000267340, ENSG00000267395, ENSG00000267676, ENSG00000267751, ENSG00000267852, ENSG00000268061, ENSG00000268107, ENSG00000268133, ENSG00000268163
